Helz (helicase with zinc finger domain)
Mus musculus, RegNetwork

Targets (5):
- Foxp3 (forkhead box P3)
- Pou5f1 (POU domain, class 5, transcription factor 1)
- Sh3yl1 (Sh3 domain YSC-like 1)
- Smyd2 (SET and MYND domain containing 2)
- Zbtb16 (zinc finger and BTB domain containing 16)
